Organism: Homo sapiens
Source: miEAA, GO Annotations indirect mature

microRNAs (2):
- hsa-miR-148b-3p
- hsa-miR-9-5p

microRNA set: positive regulation of cation transmembrane transport (GO:1904064)
